Choroid plexus cells
Homo sapiens, PanglaoDB

Organ: Brain
Germ layer: Ectoderm

Canonical markers (8):
AQP1 CHMP1A CLIC6 KL SLC26A11 SLC4A10 SOSTDC1 TTR

Other markers (13):
- SLC13A4 (solute carrier family 13 member 4)
- PRLR (prolactin receptor)
- CLDN1 (claudin 1)
- SLC2A12 (solute carrier family 2 member 12)
- SLC4A5 (solute carrier family 4 member 5)
- SLC4A2 (solute carrier family 4 member 2)
- SLC16A2 (solute carrier family 16 member 2)
- WFIKKN2 (WAP, follistatin/kazal, immunoglobulin, kunitz and netrin domain containing 2)
- HTR2C (5-hydroxytryptamine receptor 2C)
- CLDN2 (claudin 2)
- SLC29A4 (solute carrier family 29 member 4)
- SLC31A1 (solute carrier family 31 member 1)
- SLC23A2 (solute carrier family 23 member 2)
